HOPS complex
Xenopus laevis, Gene Ontology annotations

A multimeric protein complex that associates with the vacuolar membrane, late endosomal (multivesicular body) and lysosomal membranes. HOPS is a tethering complex involved in vesicle fusion.

Identifier: GO:0030897
Parent terms: is a membrane protein complex; is a vesicle tethering complex
Aspect: cellular component
Evidence codes: IEA electronic annotation

Genes annotated directly (2):
- vps16.S (VPS16, CORVET/HOPS core subunit S homeolog): part of, IEA
- vps41.S (VPS41, HOPS complex subunit S homeolog): part of, IEA
